Organism: Homo sapiens
Source: Harmonizome dataset Pathway Commons Protein-Protein Interactions
Set type: interacting protein
Association: protein-protein associations from low-throughput or high-throughput protein-protein interaction data
Measurement: association by data aggregation

Genes (43):
AP1AR, VPS18, BAG3, UBB, IGF2R, TOLLIP, ARF3, ARF1, TAF1, F8, BACE1, VCP, TSG101, STAB1, GGA2, RABGEF1, SMAD3, CDKL3, CLINT1, NECAP2, M6PR, SORL1, RPS27A, APP, SORT1,
BACE2, LRP3, CCDC91, RNF11, MON2, HGS, RABEP1, GGA3, CDKN2A, JUN, RAB5A, AFTPH, UBC, CSNK2A1, SYNRG, CLTC, MAP1A, ARF6

Gene set: GGA1
golgi-associated, gamma adaptin ear containing, ARF binding protein 1. This gene encodes a member of the Golgi-localized, gamma adaptin ear-containing, ARF-binding (GGA) protein family. Members of this family are ubiquitous coat proteins that regulate the trafficking of proteins between the trans-Golgi network and the lysosome. These proteins share an amino-terminal VHS domain which mediates sorting of the mannose 6-phosphate receptors at the trans-Golgi network. They also contain a carboxy-terminal region with homology to the ear domain of gamma-adaptins. Multiple alternatively spliced transcript variants encoding different isoforms have been found for this gene. [provided by RefSeq, Jul 2008] (NCBI Entrez Gene Database, 26088)
Link: http://www.ncbi.nlm.nih.gov/gene/26088
